Organism: Homo sapiens
Source: Enrichr library Rummagene signatures
Set type: gene sets mined from supplementary tables of open-access papers
Resource: https://rummagene.com/

Labelled up (1359):
AATF, ABCB6, ABHD12, ACBD6, ACLY, ACP5, ACP6, ACSL4, ACSM1, ACTN4, ADAM15, ADCK2, ADIPOR1, ADM2, ADSL, AFP, AGBL5, AGPAT1, AIDA, AIMP2, AKIP1, AKR1B10, AKR1B15, AKR1C1, AKR1C2,
AKR1C3, AKR1C4, ALDH1A1, ALDH3A1, ALDOA, ALG1, ALG1L2, ALG3, ALG8, ALKBH2, ALMS1, ALYREF, ANAPC11, ANKRD29, ANKRD39, ANLN, ANO10, ANXA11, ANXA13, ANXA2, ANXA2P2, AP1M2, AP1S1, AP3B1, APIP,
APLN, APOA2, APOBEC3B, APOBEC3D, APOBEC3F, APOBEC3G, APOBEC3H, APOC2, APOE, APOLD1, ARF1, ARF3, ARHGEF39, ARL2, ARPC1A, ARPC1B, ARPC3, ARPC5, ARRDC2, ARV1, ASF1B, ASPH, ASPM, ATAD2, ATIC,
ATOX1, ATP1A1, ATP1B1, ATP1B3, ATP5F1E, ATP5F1EP2, ATP5MC1, ATP5MC2, ATP5MF, ATP5MG, ATP5MGL, ATP5PD, ATP6AP1, ATP6V0B, ATP6V0E1, ATP6V1C1, ATP6V1D, ATP6V1E1, ATP6V1F, ATP6V1H, ATRAID, ATRN, AURKA, AURKB, B3GNT3,
B3GNT5, B9D1, BAG6, BAMBI, BANF1, BAX, BBLN, BCAM, BCAP31, BCL2L12, BEX1, BEX2, BEX3, BICDL1, BIRC5, BLOC1S1, BLVRA, BOLA1, BOLA2, BOLA2B, BOLA3, BOP1, BPGM, BPNT1, BRIX1,
BRMS1, BROX, BSG, BTF3, BTG3, BUB1, BUB1B, BUD23, BUD31, BYSL, BZW2, C1QA, C1QTNF5, CACYBP, CADM1, CALM3, CALR, CANT1, CANX, CAP2, CAPG, CAPN2, CAPNS1, CAPRIN1, CASK,
CAV1, CBR1, CBX1, CBX8, CCDC107, CCDC167, CCDC28B, CCDC34, CCDC80, CCDC86, CCHCR1, CCL15, CCL18, CCL20, CCL23, CCL3, CCL3L1, CCL3L3, CCNA2, CCNB1, CCNB2, CCNE1, CCT3, CCT4, CCT5,
CCT6A, CCT7, CD151, CD24, CD248, CD2BP2, CD320, CD34, CD36, CD3D, CD63, CD74, CDC20, CDC25C, CDC45, CDC6, CDCA3, CDCA5, CDCA8, CDH13, CDK1, CDK4, CDK5, CDKN2A, CDKN2B,
CDKN2C, CDKN3, CDT1, CENPA, CENPF, CENPH, CENPK, CENPL, CENPM, CENPN, CENPU, CENPW, CEP131, CETN2, CFL1, CGREF1, CHAF1A, CHCHD3, CHCHD6, CHEK1, CHMP2A, CHMP4B, CHMP4BP1, CKAP2, CKAP4,
CKB, CKLF, CKS1B, CKS2, CLDN15, CLDN7, CLEC14A, CLIC1, CLN3, CLN6, CLTA, CMSS1, CNIH4, CNPY2, COA3, COA6, COCH, COL15A1, COL1A1, COL1A2, COL4A1, COL4A2, COMMD4, COMMD5, COP1,
COPA, COPG2, COPS6, COPS9, COPZ1, CORO1B, COX20, COX4I2, COX6A1, COX6B1, COX6C, COX7A2, COX7A2P2, COX7B, COX7C, COX8A, COXFA4, COXFA4L2, CPD, CPE, CPQ, CPSF3, CPVL, CRIP1, CRNKL1,
CRTAP, CRYBG2, CSE1L, CSNK2B, CSTB, CSTF2, CTHRC1, CTNNA1, CTNNBL1, CTSA, CTSC, CTSD, CTSH, CTSS, CUEDC1, CUTA, CXCL10, CXCL9, CYB5R1, CYC1, CYP7A1, CYRIB, CYSTM1, CYTH2, DAD1,
DAP3, DAPK2, DARS2, DAXX, DBN1, DBNDD1, DBNDD2, DBP, DCAF13, DCDC2, DCK, DCTN2, DCTPP1, DDAH2, DDOST, DDX41, DEPTOR, DERL1, DHFR, DHFR2, DHRS7, DHX9, DIPK2B, DLGAP5, DLL4,
DNAJB11, DNASE2, DNPH1, DOLK, DPCD, DPM3, DPP3, DPP4, DPY30, DRAP1, DRG1, DSN1, DTD1, DTL, DTNA, DTNBP1, DTYMK, DUSP23, DUSP9, DYNC1H1, DYNLL1, DYNLRB1, E2F1, ECSCR, ECT2,
EEF1A2, EEF1D, EEF1G, EFCAB11, EFNA4, EFTUD2, EHD4, EHMT2, EIF2D, EIF3C, EIF3CL, EIF3D, EIF3E, EIF3H, EIF3K, EIF3M, EIF6, ELOB, ELOC, ELOVL1, ELOVL2, EMC2, EMC3, EMC4, EMCN,
EMP1, ENAH, ENPP2, ENSA, ENTREP3, ENY2, EPHX1, EPRS1, EPS8L3, ERGIC3, ERICH5, ESM1, ETV4, EXO1, EXOSC4, EXOSC5, EZH2, F5, FABP4, FABP5, FABP5P3, FAM20B, FAM222A, FAM241B, FAM3B,
FAM50A, FANCD2, FANCI, FASN, FAT1, FAU, FBL, FBLN1, FBLN7, FBXO32, FDPS, FEN1, FHIT, FIBP, FKBP11, FKBP1A, FKBP1C, FKBP9, FKBPL, FLAD1, FLVCR1, FLYWCH2, FN3K, FOLR2, FOLR3,
FOXM1, FOXRED2, FST, FTH1, FTL, FUCA2, FXYD5, G6PD, GABRD, GBA1, GBP1, GBP2, GBP3, GDF15, GEMIN6, GET3, GGCT, GGH, GGPS1, GGTA1, GINS1, GINS2, GJA1, GJA5, GLA,
GLB1, GLMP, GLUL, GM2A, GMNN, GMPS, GNAZ, GNPAT, GNS, GOLM1, GOLPH3L, GPAA1, GPANK1, GPATCH4, GPC3, GPKOW, GPNMB, GPSM1, GRAMD1A, GRK6, GRN, GSN, GTF2A2, GTF2IRD1, H1-0,
H1-2, H2AC18, H2AC19, H2AJ, H2AX, H2AZ1, H2AZ2, H2BC13, H3-3A, H3-5, H4C1, H4C11, H4C12, H4C13, H4C14, H4C15, H4C16, H4C2, H4C3, H4C4, H4C5, H4C6, H4C8, H4C9, HACD3,
HAUS1, HAUS4, HAX1, HCFC1R1, HCST, HDAC11, HDGFL2, HELLS, HEXA, HEXB, HFE, HGH1, HIGD1B, HIGD2A, HIGD2B, HJURP, HKDC1, HLA-DMA, HLA-DMB, HLA-DQA1, HLA-DQA2, HLA-DQB1, HLA-DQB2, HLA-DRA, HLA-DRB1,
HLA-DRB3, HLA-DRB4, HLA-DRB5, HM13, HMGA1, HMGB2, HMGN1, HMGN2, HMMR, HNRNPA1, HNRNPA1L2, HNRNPA1L3, HNRNPA3, HOMER3, HRAS, HRCT1, HSP90AB1, HSP90AB3P, HSPA4, HSPB1, HSPG2, HTATIP2, HTATSF1, ICAM2, IFI27,
IFI27L1, IFI27L2, IFI30, IFI35, IFT52, IGBP1, IGBP1C, IGF2BP2, IGSF8, IK, IL3RA, ILF2, IMMP2L, IMPDH2, INAVA, INHBB, IQGAP3, IRAK1, IRF6, ISG15, ISG20, ITGA6, ITGB1BP1, ITGB3BP, ITGB4,
ITIH2, ITPKA, JCAD, JMJD4, JPT1, KCTD17, KDELR3, KIF20A, KIF23, KIF2C, KIF4A, KIF4B, KIFAP3, KIFC1, KLHDC3, KNL1, KNSTRN, KPNA2, KRT23, KRTCAP2, LAGE3, LAMA3, LAMA4, LAMC1, LAMP2,
LAMTOR2, LAMTOR4, LAPTM4B, LAPTM5, LASP1, LCMT1, LCN2, LEF1, LGALS3, LGALS3BP, LGALS4, LGALS9, LGALS9B, LGALS9C, LIG1, LMAN2, LMCD1, LMNA, LMNB1, LOXL2, LOXL4, LRP11, LRPAP1, LRRC1, LSM2,
LSM4, LSM7, LSM8, LTB, LY96, LYPD1, LYPLAL1, LYRM4, LYZ, MAB21L4, MACROH2A1, MAD2L1, MAF1, MAGED1, MAGED2, MAGOHB, MAN2B1, MANBAL, MANEAL, MAP1S, MAP2, MAPK3, MAPRE1, MARCKS, MARCKSL1,
MAZ, MCAM, MCM2, MCM3, MCM4, MCM5, MCM6, MCM7, MCRIP1, MDK, MEA1, MELK, MESP1, METTL13, METTL27, METTL5, MFRP, MGP, MIF4GD, MIS18A, MKI67, MKKS, MMP11, MMP14, MMP9,
MND1, MORN2, MPC2, MPZL1, MRPL13, MRPL14, MRPL15, MRPL17, MRPL21, MRPL24, MRPL47, MRPL55, MRPL9, MRPS16, MRPS17, MRPS21, MRPS23, MSH2, MTHFD1L, MTX1, MUC13, MYBL2, MYL12A, MYL12B, MYL6,
MYL6B, NAA20, NABP2, NACA, NAP1L1, NAXE, NCAPG, NCAPG2, NCAPH, NCAPH2, NCOR2, NCSTN, NDC80, NDRG3, NDUFA1, NDUFA12, NDUFA13, NDUFA2, NDUFA7, NDUFA8, NDUFAF2, NDUFAF8, NDUFB6, NDUFB9, NDUFC2,
NDUFC2-KCTD14, NDUFS4, NDUFS6, NDUFS8, NECAB3, NEDD4L, NEDD8, NEK2, NELFE, NENF, NES, NEU1, NFKBIE, NFKBIL1, NHP2, NHSL3, NIPAL2, NMB, NME1, NME1-NME2, NME2, NME2P1, NOL7, NOMO1, NOMO2,
NOMO3, NOPCHAP1, NOTCH3, NPC2, NPM1, NPM3, NQO1, NR2C2AP, NREP, NRM, NSA2, NSL1, NSMCE1, NSMCE2, NSUN5, NSUN5P2, NT5DC2, NTAQ1, NTPCR, NUDCD2, NUDT1, NUDT14, NUDT2, NUF2, NUP37,
NUSAP1, NUTF2, OIP5, OLA1, OLFM2, OLFML2A, OLFML2B, OPTN, OR2I1, ORMDL2, OSGIN1, OST4, P3H4, P4HA2, PA2G4, PABPC1, PABPC3, PAFAH1B3, PAPSS1, PAQR4, PARP1, PARPBP, PARVB, PBK, PBXIP1,
PCLAF, PCNA, PDAP1, PDCD2L, PDCD5, PDCL3, PDE6D, PDGFA, PDGFB, PDGFRB, PDIA3, PDIA6, PDZD11, PDZK1IP1, PEA15, PECAM1, PEG10, PES1, PET100, PEX11B, PFDN2, PFDN4, PFDN6, PHB1, PHF19,
PHLDA2, PHLDA3, PHPT1, PIGC, PIGT, PIGU, PIGY, PIK3IP1, PIK3R2, PIR, PKM, PKMYT1, PKN1, PLA2G4C, PLAU, PLK1, PLOD1, PLOD3, PLP2, PLVAP, PLXND1, PMF1, PMF1-BGLAP, PMVK, POC1A,
PODXL, POLA2, POLD1, POLR1H, POLR2G, POLR2J, POLR2J2, POLR2J3, POLR2K, POLR2L, POLR3C, PPDPF, PPIA, PPIB, PPIC, PPM1G, PPP1R11, PPP2R1A, PPT1, PRAP1, PRC1, PRCC, PRDX5, PRIM1, PRIM2,
PRKCSH, PRKDC, PRPF6, PRR11, PSEN2, PSENEN, PSMA6, PSMB10, PSMB3, PSMB4, PSMB5, PSMB9, PSMC3, PSMC4, PSMD10, PSMD14, PSMD2, PSMD4, PSME1, PSME2, PSMG3, PSPH, PTCD1, PTGES3, PTGFRN,
PTK2, PTMA, PTP4A3, PTRH2, PTTG1, PTTG2, PTTG3P, PUF60, PXMP4, PYCARD, PYCR1, PYCR2, PYGB, PYGO2, RAB11FIP4, RAB4A, RABIF, RAC1, RAC3, RACGAP1, RACK1, RAD21, RAD51, RAD51AP1, RAD51C,
RALY, RAMAC, RAMACL, RAMP1, RAMP2, RAN, RAP2A, RASSF3, RBBP4, RBIS, RBM3, RBM34, RBM42, RBP7, RECQL4, RELB, RFC3, RFC4, RFX5, RFXANK, RGCC, RGS10, RGS5, RHNO1, RHOA,
RHOC, RIPK2, RMI2, RNASE1, RNASEH2A, RNASET2, RNF157, RNF181, RNF187, ROBO1, ROMO1, RPL12, RPL14, RPL19, RPL22L1, RPL23, RPL23A, RPL24, RPL27, RPL27A, RPL28, RPL29, RPL30, RPL31, RPL32,
RPL35A, RPL36, RPL36A, RPL37, RPL37A, RPL37AP8, RPL38, RPL39, RPL39L, RPL4, RPL5, RPL6, RPL7, RPL8, RPLP0, RPLP0P6, RPLP1, RPLP2, RPN1, RPN2, RPP21, RPP40, RPS10, RPS11, RPS13,
RPS14, RPS16, RPS18, RPS19, RPS20, RPS21, RPS23, RPS24, RPS27, RPS4X, RPS6, RPS7, RPSA, RPSA2, RRAGD, RRM1, RRM2, RRP15, RRP9, RRS1, RTL8A, RTL8B, RTL8C, RTN2, RTP4,
RTRAF, RUSC1, RUVBL1, RUVBL2, S100A10, S100A11, S100A13, S100A4, S100A6, SAC3D1, SACK1D, SACK1H, SAE1, SAMD1, SAMM50, SCAMP3, SCAMP5, SCARA3, SCD, SCNM1, SCPEP1, SDC2, SEC11C, SEC61G, SECTM1,
SELENOM, SEMA3F, SEMA3G, SERF1A, SERF1B, SERPINB1, SERPIND1, SERPINH1, SERPINI1, SEZ6L2, SF3B4, SFN, SH3BGRL3, SHARPIN, SHC1, SHISA4, SKA1, SKA2, SKA3, SLAMF8, SLC12A5, SLC25A39, SLC29A1, SLC35B2, SLC35F6,
SLC38A6, SLC39A1, SLC39A3, SLC39A7, SLC41A3, SLC43A2, SLC44A3, SLC50A1, SLC51B, SLC52A1, SLC52A2, SLC61A1, SLC6A8, SLC9D1, SMARCA4, SMARCE1, SMIM11, SMIM29, SMO, SMOX, SMS, SMYD2, SMYD3, SNAPIN, SNCG,
SND1, SNF8, SNRPB, SNRPB2, SNRPC, SNRPD1, SNRPD2, SNRPD3, SNRPE, SNRPF, SNU13, SNX15, SNX8, SORT1, SOWAHA, SOX12, SOX18, SOX4, SOX9, SPA17, SPAG4, SPARC, SPARCL1, SPATC1L, SPATS2,
SPC24, SPC25, SPCS1, SPINK1, SPNS1, SPON2, SPP1, SPSB2, SPTSSA, SQLE, SQSTM1, SRC, SRD5A3, SRP14, SRP9, SRXN1, SSR1, SSR2, SSR3, ST14, STAP2, STAT1, STC1, STIP1, STK39,
STMN1, STT3A, STXBP6, STYXL1, SUB1, SUCO, SULT1C2, SUMO2, SUPT4H1, SUSD4, SWAP70, SYNGR1, SYNGR2, TACC3, TAF9, TAGLN2, TALDO1, TAP1, TAP2, TARBP1, TATDN1, TATDN3, TAX1BP1, TAX1BP3, TBC1D16,
TBC1D7, TBCB, TBCC, TBCE, TCEAL9, TCF19, TDRKH, TEAD2, TEDC2, TESC, TEX264, TFPT, TGFBI, TGM3, THBS4, THEM6, THOC3, THOC7, THY1, TIMM10, TIMM17B, TIMM9, TIPRL, TK1, TKT,
TLCD1, TM4SF1, TM4SF4, TM4SF5, TM7SF2, TMCO1, TMED3, TMED9, TMEM101, TMEM106C, TMEM132A, TMEM147, TMEM14A, TMEM14B, TMEM14C, TMEM14DP, TMEM14EP, TMEM150B, TMEM164, TMEM183A, TMEM183BP, TMEM209, TMEM258, TMEM38B, TMEM45B,
TMEM50A, TMEM9, TMEM97, TMEM98, TMSB10, TNFRSF12A, TNFRSF21, TNFRSF4, TOMM20, TOMM22, TOMM40, TOMM6, TOMM7, TOP2A, TOR3A, TP53BP2, TPGS2, TPM3, TPP1, TPPP3, TPR, TPX2, TRAF2, TRAIP, TRAPPC2,
TRAPPC2L, TREM2, TRIM16, TRIM16L, TRIM28, TRIM31, TRIP13, TRMT112, TRNP1, TROAP, TSEN15, TSNAX, TSPAN15, TSPAN4, TSPAN8, TSTD1, TTC39A, TTC9, TUBA1A, TUBA1B, TUBA1C, TUBB, TUBB2A, TUBG1, TWF2,
TXN, TXNDC12, TXNRD1, TYMS, TZMP1, UBA52, UBALD2, UBD, UBE2A, UBE2C, UBE2M, UBE2Q1, UBE2Q2, UBE2S, UBE2T, UBL5, UBL7, UBXN1, UCHL5, UCK2, UCP2, UFC1, UFD1, UGGT1, UGT1A10,
UGT1A6, UGT1A7, UGT1A8, UGT1A9, UGT2B10, UGT2B11, UGT2B15, UGT2B17, UGT2B28, UGT2B4, UGT2B7, UHRF1, UQCC2, UQCC5, UQCC6, UQCR10, UQCRB, UQCRH, UQCRHL, UTP14A, UTP14C, UXS1, VAMP5, VARS1, VAT1,
VBP1, VIL1, VIM, VIRMA, VPS28, VPS33A, VPS72, VRK1, VWF, WASHC5, WDR76, XRCC1, XRCC6, XTBD1, YBEY, YIF1B, YIPF3, YWHAZ, ZCCHC10, ZCRB1, ZIC2, ZMAT2, ZMAT5, ZNF267, ZNF585A,
ZNF585B, ZNF687, ZNF706, ZNF775, ZNF836, ZNF841, ZNF880, ZP3, ZWINT

Gene set: PMC8763978-Table2.xlsx-Up-related genes-Table S2 List Of Signature Genes Expressed In HCC
Study: PMC8763978
